Disease: RELA fusion-positive ependymoma
Species: Homo sapiens
Database: DisGeNET, all sources
UMLS: C4289581
Class: Neoplastic Process

Score 0.3 or more (2):
- RELA (RELA proto-oncogene, NF-kB subunit)
- ZFTA (zinc finger translocation associated)

Score below 0.1, mostly text-mined (4):
L1CAM, SYT1, GORASP1, WNK1
